Organism: Rattus norvegicus
Source: miEAA, miRWalk GO mature

microRNAs (1):
rno-miR-29b-3p

microRNA set: GO0005587 collagen type iv
